# ear morphogenesis

Organism: Homo sapiens
Source: miEAA, miRPathDB GO Biological process mature

microRNAs (6):
- hsa-miR-33b-5p
- hsa-miR-214-3p
- hsa-miR-487b-3p
- hsa-miR-199a-5p
- hsa-miR-451a
- hsa-miR-7154-5p
